GO term: calcium ion import into cytosol
Species: Bos taurus
Database: Gene Ontology annotations
Description: The directed movement of calcium ion into a cytosol.
Identifier: GO:1902656
Parent terms: is a calcium ion transport
Child terms with annotated genes: calcium ion import across plasma membrane (11)
Aspect: biological process
Evidence codes: IEA electronic annotation

Genes annotated directly (1):
- MS4A1 (membrane spanning 4-domains A1): involved in, IEA

Further genes annotated to more specific terms (11):
- TRPV5 (transient receptor potential cation channel subfamily V member 5)
- TRPM1 (transient receptor potential cation channel subfamily M member 1)
- SLC24A2 (solute carrier family 24 member 2)
- CACNA1G (calcium voltage-gated channel subunit alpha1 G)
- TRPV6 (transient receptor potential cation channel subfamily V member 6)
- TRPV1 (transient receptor potential cation channel subfamily V member 1)
- TRPM2 (transient receptor potential cation channel subfamily M member 2)
- TRPV3 (transient receptor potential cation channel subfamily V member 3)
- SLC24A4 (solute carrier family 24 member 4)
- CACNA1F (calcium voltage-gated channel subunit alpha1 F)
- CACNA1C (calcium voltage-gated channel subunit alpha1 C)
